Relations of Homo sapiens KRT34 in MSigDB transcription factor motif sets, through Pathway Commons

KRT34 has its expression controlled by FOXO4; HOXA4; PAX4.